Gene set: heparan sulfate proteoglycan catabolic process (GO:0030200)
Species: Danio rerio
Database: FishEnrichr library GO Biological Process GeneRIF Predicted zscore
Set type: genes predicted for the term from their co-expression with genes already linked to it

Genes (90):
ackr3b, adgrg6, ajuba, akap12b, alcamb, amotl2a, apela, arf1, asb11, bmp2b, bmp4, boc, ccnd1, cdon, cers2b, crabp2a, crabp2b, creb3l2, csad, cyp26a1, dkc1, dlx3b, dvl2, eda, efnb2b,
eif4ebp3l, elavl1a, ephb4b, erbb2, etv4, fbl, fermt2, fgf3, fgfr1a, foxa3, fzd2, fzd7a, gata6, gli2a, gpc4, gsc, her1, her7, hes1, hmcn2, id1, igf2b, ism1, itga5, itga8,
itgb1a, jdp2b, krt8, lamb1a, mmp14a, mmp2, mych, net1, nog1, panx1a, pcdh18b, pdgfra, pes1, pip5k1aa, plod1a, pou5f3, prickle1b, rac1a, rasl11b, ror2, sae1, sfrp1a, slc16a1b, slc43a1a, smarca4a,
smo, snai1a, snu13b, sox19a, sp5l, sparc, spry4, stm, tbxta, vangl2, vox, vrtn, wls, yap1, ybx1
